EPICATECHIN GALLATE
Homo sapiens, DGIdb

Targets (5):
- ARNT (aryl hydrocarbon receptor nuclear translocator): DTC
- ALB (albumin): DTC
- HIF1A (hypoxia inducible factor 1 subunit alpha): DTC
- TAS2R39 (taste 2 receptor member 39): agonist; GuideToPharmacology
- MET (MET proto-oncogene, receptor tyrosine kinase): DTC
